Organism: Homo sapiens
Source: Harmonizome dataset Reactome Pathways 2024
Set type: pathway
Association: protein-pathway associations from curated pathways
Measurement: association by literature curation

Genes (47):
- BACH1 (BTB domain and CNC homolog 1)
- CLOCK (clock circadian regulator)
- CREBBP (CREB binding lysine acetyltransferase)
- SMARCD3 (SWI/SNF related BAF chromatin remodeling complex subunit D3)
- CREB1 (cAMP responsive element binding protein 1)
- CRTC3 (CREB regulated transcription coactivator 3)
- TBL1X (transducin beta like 1 X-linked)
- NFE2L2 (NFE2 like bZIP transcription factor 2)
- PPARGC1A (PPARG coactivator 1 alpha)
- PGRMC2 (progesterone receptor membrane component 2)
- HMOX1 (heme oxygenase 1)
- HBB (hemoglobin subunit beta)
- CLEC1B (C-type lectin domain family 1 member B)
- MAFK (MAF bZIP transcription factor K)
- CRTC1 (CREB regulated transcription coactivator 1)
- NR1D1 (nuclear receptor subfamily 1 group D member 1)
- XPO1 (exportin 1)
- APOB (apolipoprotein B)
- NCOA2 (nuclear receptor coactivator 2)
- TLR4 (toll like receptor 4)
- MEF2C (myocyte enhancer factor 2C)
- PPARA (peroxisome proliferator activated receptor alpha)
- MED1 (mediator complex subunit 1)
- RAI1 (retinoic acid induced 1)
- HELZ2 (helicase with zinc finger 2)
- NRIP1 (nuclear receptor interacting protein 1)
- EP300 (EP300 lysine acetyltransferase)
- NCOR1 (nuclear receptor corepressor 1)
- ATF2 (activating transcription factor 2)
- APOA1 (apolipoprotein A1)
- SLC46A1 (solute carrier family 46 member 1)
- SIRT1 (sirtuin 1)
- TBL1XR1 (TBL1X/Y related 1)
- CHD9 (chromodomain helicase DNA binding protein 9)
- RORA (RAR related orphan receptor A)
- CARM1 (coactivator associated arginine methyltransferase 1)
- HDAC3 (histone deacetylase 3)
- LY96 (lymphocyte antigen 96)
- MEF2D (myocyte enhancer factor 2D)
- RXRA (retinoid X receptor alpha)
- TGS1 (trimethylguanosine synthase 1)
- NCOA1 (nuclear receptor coactivator 1)
- HBA1 (hemoglobin subunit alpha 1)
- BMAL1 (basic helix-loop-helix ARNT like 1)
- NCOA6 (nuclear receptor coactivator 6)
- CRTC2 (CREB regulated transcription coactivator 2)
- NPAS2 (neuronal PAS domain protein 2)

Set: Heme signaling
Link: https://reactome.org/PathwayBrowser/#/R-HSA-9707616
